myosin filament assembly
Danio rerio, FishEnrichr library Phenotype GeneRIF Predicted zscore

Set type: genes predicted for the term from their co-expression with genes already linked to it

Genes (96):
actc2, actn3a, ajuba, akt2, anxa3a, arxa, ascl1b, atp1a2a, boc, cav1, cav3, cdh2, cdkn1ca, cdon, cemip2, chrnd, col11a2, col18a1a, col1a1b, col2a1a, col4a5, col4a6, cxcl12b, dbx1b, dla,
dld, dmd, dtnba, egfl6, epha4a, ewsr1a, fabp1b.1, fbn3, fgf4, fgfr2, flncb, fras1, frem1b, frem3, gamt, gatm, gja2, gli1, gli2a, gpib, hoxb8a, hoxc9a, hoxd4a, hsp90aa1.1, igf2bp1,
isl2a, jam3b, lfng, lrrc39, mdka, mef2ca, meis1b, meis3, mybpc2b, myh10, myhz2, mylpfa, myo18aa, myo18ab, naca, neurog1, ngs, nkx6-1, nkx6-2, notch3, nr2f1a, paics, pdlim7, plod1a, pou3f2b,
ppp2r3a, prdm12b, prtgb, ptch2, rapsn, rpl5a, rtn4a, smyd1a, smyd1b, smyhc1, stac3, styxl2, tmod4, tnni2a.4, tnnt2c, tnnt3a, unc45b, vdac2, yap1, zeb1b, znf503
